Herpes simplex virus DNA polymerase POL (HSV POL)
Therapeutic Target Database, literature-reported target

Gene: HSV POL
Synonyms: Complex of DNA polymerase processivity factor and DNA polymerase catalytic subunit
Class: DNA polymerase type-B family
Function: Synthesize herpes simplex virus DNA from deoxyribonucleotides, the building blocks of DNA.

Drugs by highest clinical status
Investigative: CP 4010 (modulator)
